# acetyl-CoA catabolic process

Organism: Gallus gallus
Source: Gene Ontology annotations
Aspect: biological process
Evidence codes: IEA electronic annotation

The chemical reactions and pathways resulting in the breakdown of acetyl-CoA, a derivative of coenzyme A in which the sulfhydryl group is acetylated.

Genes annotated directly (1):
- ACAT1 (acetyl-CoA acetyltransferase 1): involved in, IEA

Identifier: GO:0046356
Synonyms: acetyl-CoA breakdown; acetyl-CoA catabolism; acetyl-CoA degradation
Parent terms: is a acetyl-CoA metabolic process; is a sulfur compound catabolic process; is a purine-containing compound catabolic process; is a nucleoside phosphate catabolic process
